Organism: Gallus gallus
Source: miRDB v6.0
Method: targets predicted by MirTarget, scored from 50 to 100; a score above 80 is most likely real

Predicted targets, score 80 to 90 (3):
- CLSTN1 (calsyntenin 1)
- MKRN2OS (MKRN2 opposite strand)
- UTRN (utrophin)

Predicted targets, score 90 to 100 (2):
- GUCD1 (guanylyl cyclase domain containing 1)
- PAFAH1B1 (platelet activating factor acetylhydrolase 1b regulatory subunit 1)

Transcript models since retired from RefSeq, score 80 or more (3):
- XM_015284306
- XM_015284307
- XM_015284308

microRNA: gga-miR-99a-3p
